abnormally medially mislocalised eye
Xenopus laevis, Xenbase phenotype annotations

Abnormal(ly) mislocalised medially of eye (Temporary definition).

Identifier: XPO:0115420

Genes whose perturbation gives this phenotype (2):
- nog4.S (noggin 4 S homeolog): morpholino injection PMID:26973133
- nog4.L (noggin 4 L homeolog): morpholino injection PMID:26973133
